Organism: Homo sapiens
Source: Probes & Drugs

Targets (23):
- ADORA3 (adenosine A3 receptor): biochemical pActivity 5.32
- CACNA1A (calcium voltage-gated channel subunit alpha1 A): antagonist
- CACNA1B (calcium voltage-gated channel subunit alpha1 B): blocker, antagonist; biochemical pActivity 6.7; cellular pActivity 5.19
- CACNA1C (calcium voltage-gated channel subunit alpha1 C): biochemical pActivity 8.96
- CACNA1D (calcium voltage-gated channel subunit alpha1 D): biochemical pActivity 8.96
- CACNA1F (calcium voltage-gated channel subunit alpha1 F): blocker; drug target
- CACNA1H (calcium voltage-gated channel subunit alpha1 H): cellular pActivity 4.62
- CACNA1S (calcium voltage-gated channel subunit alpha1 S): biochemical pActivity 8.96
- CACNB1 (calcium voltage-gated channel auxiliary subunit beta 1): antagonist
- CACNB2 (calcium voltage-gated channel auxiliary subunit beta 2): antagonist
- CACNB3 (calcium voltage-gated channel auxiliary subunit beta 3): antagonist
- CACNB4 (calcium voltage-gated channel auxiliary subunit beta 4): antagonist
- FTL (ferritin light chain): biochemical pActivity 4.85
- HTT (huntingtin): biochemical pActivity 4.45
- KMT2A (lysine methyltransferase 2A): biochemical pActivity 5.38
- MEN1 (menin 1): biochemical pActivity 5.38
- MLNR (motilin receptor): biochemical pActivity 4.62
- NR1I2 (nuclear receptor subfamily 1 group I member 2): biochemical pActivity 6.11
- NR3C1 (nuclear receptor subfamily 3 group C member 1): biochemical pActivity 5.19
- PDE4D (phosphodiesterase 4D): biochemical pActivity 5.09
- RORC (RAR related orphan receptor C): biochemical pActivity 4.93
- SLC29A1 (solute carrier family 29 member 1 (Augustine blood group)): biochemical pActivity 4.58
- TBXA2R (thromboxane A2 receptor): biochemical pActivity 4.68

Compound: CILNIDIPINE
